elastin metabolic process (GO:0051541)
Homo sapiens, miEAA, GO Annotations indirect mature

microRNAs (84):
- hsa-let-7b-5p
- hsa-miR-106a-3p
- hsa-miR-106a-5p
- hsa-miR-106b-3p
- hsa-miR-106b-5p
- hsa-miR-107
- hsa-miR-1322
- hsa-miR-138-1-3p
- hsa-miR-138-5p
- hsa-miR-142-5p
- hsa-miR-145-5p
- hsa-miR-151a-3p
- hsa-miR-153-5p
- hsa-miR-155-5p
- hsa-miR-17-5p
- hsa-miR-186-5p
- hsa-miR-18a-5p
- hsa-miR-18b-5p
- hsa-miR-1910-3p
- hsa-miR-199a-5p
- hsa-miR-199b-5p
- hsa-miR-200c-5p
- hsa-miR-20a-5p
- hsa-miR-20b-5p
- hsa-miR-21-5p
- hsa-miR-210-3p
- hsa-miR-217-5p
- hsa-miR-22-3p
- hsa-miR-2682-5p
- hsa-miR-27a-3p
- hsa-miR-299-5p
- hsa-miR-3074-3p
- hsa-miR-3121-3p
- hsa-miR-3128
- hsa-miR-3160-3p
- hsa-miR-329-5p
- hsa-miR-338-3p
- hsa-miR-33a-5p
- hsa-miR-34b-5p
- hsa-miR-3609
- hsa-miR-3662
- hsa-miR-3668
- hsa-miR-424-5p
- hsa-miR-4282
- hsa-miR-429
- hsa-miR-433-3p
- hsa-miR-4418
- hsa-miR-4463
- hsa-miR-4464
- hsa-miR-4470
- hsa-miR-4487
- hsa-miR-4499
- hsa-miR-449c-5p
- hsa-miR-4662a-5p
- hsa-miR-4735-3p
- hsa-miR-4748
- hsa-miR-4799-5p
- hsa-miR-494-3p
- hsa-miR-497-3p
- hsa-miR-5089-3p
- hsa-miR-509-3-5p
- hsa-miR-509-5p
- hsa-miR-5094
- hsa-miR-519c-3p
- hsa-miR-519d-3p
- hsa-miR-548ah-5p
- hsa-miR-558
- hsa-miR-5681b
- hsa-miR-5692a
- hsa-miR-576-3p
- hsa-miR-589-3p
- hsa-miR-625-3p
- hsa-miR-6511a-5p
- hsa-miR-6755-5p
- hsa-miR-6806-5p
- hsa-miR-6807-3p
- hsa-miR-6808-5p
- hsa-miR-6815-3p
- hsa-miR-6893-5p
- hsa-miR-8055
- hsa-miR-889-3p
- hsa-miR-93-5p
- hsa-miR-935
- hsa-miR-940
